Organism: Homo sapiens
Source: miEAA, GO Annotations indirect mature

microRNAs (15):
- hsa-miR-2053
- hsa-miR-2355-5p
- hsa-miR-3120-5p
- hsa-miR-32-3p
- hsa-miR-4635
- hsa-miR-4760-5p
- hsa-miR-488-3p
- hsa-miR-511-5p
- hsa-miR-569
- hsa-miR-576-3p
- hsa-miR-633
- hsa-miR-6507-3p
- hsa-miR-6830-3p
- hsa-miR-6888-3p
- hsa-miR-8061

microRNA set: metabolite repair (GO:0110051)
